Syconycteris australis: curated Gene Ontology annotations
Source: UniProt-GOA
Evidence codes: ISS sequence or structural similarity

NADH dehydrogenase (ubiquinone) activity (molecular function, GO:0008137)
- MT-ND2 (NADH-ubiquinone oxidoreductase chain 2): enables, ISS

mitochondrial electron transport, NADH to ubiquinone (biological process, GO:0006120)
- MT-ND2: involved in, ISS

mitochondrial respiratory chain complex I assembly (biological process, GO:0032981)
- MT-ND2: involved in, ISS

mitochondrial inner membrane (cellular component, GO:0005743)
- MT-ND2: located in, ISS
